Disease: High, narrow palate
Species: Homo sapiens
Database: DisGeNET, all sources
UMLS: C1837404
Class: Finding

Score 0.1 to 0.3 (129):
ACTA1, ACTA2, ABCD1, APC, ABCC6, ATP7A, BBS1, BCR, BMPR1A, BRAF, RUNX2, CBL, CDC6, CHD3, CNTN1, COL1A1, COL2A1, COL3A1, COL5A1, COL5A2, CRKL, DDX3X, ATN1, DVL1, DVL3,
ELN, ERCC2, ERCC3, FBN1, GPC4, FGFR3, FOXE3, FZD2, GPC3, GTF2E2, H3-3A, INSR, KCNJ6, LOX, LRP4, SMAD3, MAT2A, MUSK, MYH11, MYLK, NEB, NFIX, NONO, NOTCH3, ORC1,
ORC4, PEX1, PRKG1, MAPK1, MAP2K1, PTCH1, PTEN, PTPN11, PEX5, RAD51, RET, RPS6KA3, SKI, SMARCA2, SMS, TAF1, MAP3K7, TBX1, TGFB2, TGFB3, TGFBR1, TGFBR2, TPM3, WNT5A, WNT7A,
RNF113A, MFAP5, KDM5C, NAA10, CDC45, CNTNAP1, CDK13, DPM1, SYNGAP1, MCM3AP, RECQL4, PTDSS1, FIG4, WASHC5, GNE, HUWE1, KLHL41, ZNF292, ORC6, NIPBL, SIN3A, AUTS2, TCTN3, INTU, PCLO,
CCDC22, GMNN, KCNK9, BCOR, VAC14, IFT122, ERMARD, SMG9, HECW2, PIEZO2, NSD1, CCDC28B, ASXL3, CDT1, DDX59, ANTXR1, UBE3B, SCARF2, FOXP2, DIS3L2, MPLKIP, AMER1, VPS13B, SPRED1, ARID2,
TMEM256, KANSL1, GTF2H5, TMEM256-PLSCR3
